2-methylguanosine metabolic process
Arabidopsis thaliana, Gene Ontology annotations

The chemical reactions and pathways involving 2-methylguanosine.

Identifier: GO:0080180
Parent terms: is a purine ribonucleoside metabolic process
Aspect: biological process
Evidence codes: IMP mutant phenotype

Genes annotated directly (1):
- TRM11: acts upstream of or within, IMP PMID:20836892
